Transcription factor: Cp2 (cleft palate 2)
Species: Mus musculus
Database: TransmiR v3, literature

Activated microRNAs (1):
- mmu-mir-144: PMID 28182010
